DIPHENHYDRAMINE HYDROCHLORIDE
Homo sapiens, DSigDB

Evidence: approved drug, PubChem bioassay activity

Targets (9):
- CHRM4 (cholinergic receptor muscarinic 4)
- MAPK1 (mitogen-activated protein kinase 1): Potency 14.1254 uM
- EIF4H (eukaryotic translation initiation factor 4H)
- NPY1R (neuropeptide Y receptor Y1)
- ESR1 (estrogen receptor 1): Ratio Potency (uM) 49.2719 uM; Potency 55.284 uM
- CHRM5 (cholinergic receptor muscarinic 5)
- NPY2R (neuropeptide Y receptor Y2)
- HRH1 (histamine receptor H1)
- KCNH2 (potassium voltage-gated channel subfamily H member 2): Potency 7.0795 uM
